Organism: Homo sapiens
Source: Harmonizome
Disease-gene interactions from manually curated literature

CYP11B1 (Glucocorticoid-Remediable Aldosteronism; OMIM mapping confirmed by DO. [SN]. (Human Disease Ontology, DOID_14080))
MPLKIP (Trichothiodystrophy Syndromes)
CDHR1 (CONE-ROD DYSTROPHY 15)
MC2R (Familial Glucocorticoid Deficiency 1)
CD320 (METHYLMALONIC ACIDURIA DUE TO TRANSCOBALAMIN RECEPTOR DEFECT)
GCCD3 (Glucocorticoid Deficiency 3)
GCCD2, MRAP (Glucocorticoid Deficiency 2)
IL2RA (Interleukin 2 Receptor, Alpha, Deficiency of)
MCM4 (NATURAL KILLER CELL AND GLUCOCORTICOID DEFICIENCY WITH DNA REPAIR DEFECT)
EIF2B4, EIF2B5, EIF2B2, EIF2B3, EIF2B1 (Vanishing White Matter Leukodystrophy with Ovarian Failure)
CYP2A6, PYCARD, PTGS2, ERBB3, TOP2A (Carcinoma, Large Cell)
SCN1B, SCN5A, SCN10A, HEY2, KCNH2 (Brugada Syndrome; A heart conduction disease that is characterized by abnormal electrocardiogram (ECG) findings and an increased risk of sudden cardiac death. (Human Disease Ontology, DOID_0050451))
PRKAG2, HCN4, SLC22A1, KCNH2, CASP7, ADRB1 (Wolff-Parkinson-White Syndrome; A disorder of the cardiac conduction system of the heart characterized by ventricular preexcitation due to the presence of an abnormal accessory atrioventricular electrical conduction pathway. (Human Phenotype Ontology, HP_0001716))
SOD2, TRIM21, SNRNP70, ERBIN, UBE2K, CLCN5 (Multiple Chemical Sensitivity; A syndrome that is an adverse physical reaction to low levels of many common chemicals. (Human Disease Ontology, DOID_4661))
ADH7, ADH1B, CASP4, CTNND2, COL1A2, MMP1 (Laryngeal Neoplasms)
BAP1, GNA11, EIF1AX, GNAQ, MBD4, SF3B1 (Uveal melanoma; A uveal cancer that has_material_basis_in uvea pigment cells. (Human Disease Ontology, DOID_6039))
LRAT, LRP2, INPP5E, PLK4, RPE65, RLBP1 (Eye Diseases, Hereditary)
PKD3, PKD2, PKD1, ANKS6, PPARG (Polycystic Kidney, Autosomal Dominant)
CPA1, PRSS1, PRSS2, SPINK1, CTRC, CFTR (Pancreatitis, Chronic)
CYP7B1, ABCG5, PRKAG3, LIPC, SERAC1, DECR1 (Lipid Metabolism, Inborn Errors)
SLC22A5, SLC22A4, SLC22A3, SIVA1 (Coxsackievirus Infections)
SLC29A3, RPL27A, DCT, VEGFA, CDKN2A, MYB (Hyperpigmentation; excess of pigment in any or all tissues or a part of a tissue (Mammalian Phenotype Ontology, MP_0001188))
BHMT, NOS3, MTHFD1, CAPZB, GNB1 (Abruptio Placentae; A placenta disease that is characterized by separation of the placental lining from the uterus of the mother. (Human Disease Ontology, DOID_9667))
PIGA, PIGM, CD59, ASIP, HRAS (Glycosylphosphatidylinositol deficiency)
MTRR, MTHFR, MTHFD1, MTR (Neural tube defect, folate-sensitive)
CYP1A2, PPARGC1A, CYP1A1, PTGDS, MAPK3, RALGAPA1 (Amblyopia)
ASPG2, ASPG3, ASPG4, DISC1, ASPG1, SLC6A4 (Asperger Syndrome; An autism spectrum disorder that is characterized by significant difficulties in social interaction, along with restricted and repetitive patterns of behavior and interests. It differs from other autism spectrum disorders by its relative preservation of linguistic and cognitive development. (Human Disease Ontology, DOID_0050432))
TWIST1, NPM1, ALK, HSP90AA1, STAT3 (Lymphoma, Large-Cell, Anaplastic)
KCNH2, SLC22A1, HCN4, SLC22A4 (Tachycardia, Paroxysmal)

Collection: CTD Gene-Disease Associations
